# PMC2699904__F7

Organism: Homo sapiens
Source: Harmonizome dataset PFOCR Pathway Figure Associations 2024
Set type: pathway
Association: protein-pathway associations extracted from figures in published literature
Measurement: association by literature curation

Inter-relationships of genes associated with apoptosis differentially expressed in the lacrimal glands of C57BL/6.NOD-Aec1Aec2 mice (Pathway Figure Optical Character Recognition, )

Genes (17):
CLU, XBP1, FASN, MALT1, BCL2L2, BIRC2, MARK1, JUN, MCL1, BCL2, SET, CASP8, MYCN, TAF1, BCL2A1, ESR1, BIRC3

Study: PMC2699904
Link: https://pfocr.wikipathways.org/figures/PMC2699904__F7.html
